Organism: Homo sapiens
Source: Enrichr library Rummagene signatures
Set type: gene sets mined from supplementary tables of open-access papers
Resource: https://rummagene.com/

Labelled down (127):
- QSOX2 (quiescin sulfhydryl oxidase 2)
- RNASEH2A (ribonuclease H2 subunit A)
- ROBO2 (roundabout guidance receptor 2)
- FADS1 (fatty acid desaturase 1)
- MRPL41 (mitochondrial ribosomal protein L41)
- TMEM209 (transmembrane protein 209)
- DNMT1 (DNA methyltransferase 1)
- SLC4A7 (solute carrier family 4 member 7)
- DSCC1 (DNA replication and sister chromatid cohesion 1)
- AKAP9 (A-kinase anchoring protein 9)
- HMCES (5-hydroxymethylcytosine binding, ES cell specific)
- CSPG4 (chondroitin sulfate proteoglycan 4)
- ATE1 (arginyltransferase 1)
- CD46 (CD46 molecule)
- BLTP3B (bridge-like lipid transfer protein family member 3B)
- HAUS6 (HAUS augmin like complex subunit 6)
- TAF4 (TATA-box binding protein associated factor 4)
- TNFRSF10D (TNF receptor superfamily member 10d)
- MTHFD2 (methylenetetrahydrofolate dehydrogenase (NADP+ dependent) 2, methenyltetrahydrofolate cyclohydrolase)
- PLD3 (phospholipase D family member 3)
- APP (amyloid beta precursor protein)
- ITGA5 (integrin subunit alpha 5)
- CEMIP (cell migration inducing hyaluronidase 1)
- RBM3 (RNA binding motif protein 3)
- RELN (reelin)
- AKAP1 (A-kinase anchoring protein 1)
- CTR9 (CTR9 component of Paf1/RNA polymerase II complex)
- GHITM (growth hormone inducible transmembrane protein)
- CTSL (cathepsin L)
- TAFA4 (TAFA chemokine like family member 4)
- HAVCR1 (hepatitis A virus cellular receptor 1)
- SDHAF4 (succinate dehydrogenase complex assembly factor 4)
- CPT1A (carnitine palmitoyltransferase 1A)
- TNFAIP3 (TNF alpha induced protein 3)
- LARP6 (La ribonucleoprotein 6, translational regulator)
- LTBP3 (latent transforming growth factor beta binding protein 3)
- UHRF1 (ubiquitin like with PHD and ring finger domains 1)
- IRF2BP2 (interferon regulatory factor 2 binding protein 2)
- TENM3 (teneurin transmembrane protein 3)
- TNFRSF10C (TNF receptor superfamily member 10c)
- LAMB2 (laminin subunit beta 2)
- GALNT1 (polypeptide N-acetylgalactosaminyltransferase 1)
- RIF1 (replication timing regulatory factor 1)
- MFN1 (mitofusin 1)
- CACHD1 (cache domain containing 1)
- PDHA2 (pyruvate dehydrogenase E1 subunit alpha 2)
- RFX5 (regulatory factor X5)
- ESF1 (ESF1 nucleolar pre-rRNA processing protein)
- ADGRG6 (adhesion G protein-coupled receptor G6)
- NUP153 (nucleoporin 153)
- LGMN (legumain)
- FSTL1 (follistatin like 1)
- ARG2 (arginase 2)
- TFB1M (transcription factor B1, mitochondrial)
- LAMA4 (laminin subunit alpha 4)
- CTSD (cathepsin D)
- RIOK2 (RIO kinase 2)
- PUM1 (pumilio RNA binding family member 1)
- SRPK2 (SRSF protein kinase 2)
- ARFGAP1 (ARF GTPase activating protein 1)
- RTL8B (retrotransposon Gag like 8B)
- PAX8 (paired box 8)
- ATXN2 (ataxin 2)
- FRMD6 (FERM domain containing 6)
- APOE (apolipoprotein E)
- FTL (ferritin light chain)
- MGRN1 (mahogunin ring finger 1)
- RBM42 (RNA binding motif protein 42)
- GOLIM4 (golgi integral membrane protein 4)
- ADGRE2 (adhesion G protein-coupled receptor E2)
- BCAT1 (branched chain amino acid transaminase 1)
- PRRC2B (proline rich coiled-coil 2B)
- EPHA2 (EPH receptor A2)
- CTSV (cathepsin V)
- SDC2 (syndecan 2)
- TYMS (thymidylate synthetase)
- PENK (proenkephalin)
- PPT1 (palmitoyl-protein thioesterase 1)
- GPC4 (glypican 4)
- POLR2I (RNA polymerase II subunit I)
- GATAD2A (GATA zinc finger domain containing 2A)
- TNFRSF10B (TNF receptor superfamily member 10b)
- ERO1B (endoplasmic reticulum oxidoreductase 1 beta)
- YTHDF2 (YTH N6-methyladenosine RNA binding protein F2)
- GNL3L (G protein nucleolar 3 like)
- ATAD2 (ATPase family AAA domain containing 2)
- TXNDC15 (thioredoxin domain containing 15)
- GOLM1 (golgi membrane protein 1)
- VGF (VGF nerve growth factor inducible)
- SYNRG (synergin gamma)
- TIMMDC1 (translocase of inner mitochondrial membrane domain containing 1)
- CENPF (centromere protein F)
- EFEMP1 (EGF-like fibulin extracellular matrix protein 1)
- CRELD2 (CRELD disulfide isomerase 2)
- RTL8C (retrotransposon Gag like 8C)
- ADGRE5 (adhesion G protein-coupled receptor E5)
- CDC42EP1 (CDC42 effector protein 1)
- CHD8 (chromodomain helicase DNA binding protein 8)
- YAP1 (Yes1 associated transcriptional regulator)
- TMBIM6 (transmembrane BAX inhibitor motif containing 6)
- HSPG2 (heparan sulfate proteoglycan 2)
- TFB2M (transcription factor B2, mitochondrial)
- TNFRSF10A (TNF receptor superfamily member 10a)
- ERAL1 (Era like 12S mitochondrial rRNA chaperone 1)
- ALCAM (activated leukocyte cell adhesion molecule)
- DDX3X (DEAD-box helicase 3 X-linked)
- FADS3 (fatty acid desaturase 3)
- GOLGA5 (golgin A5)
- RTL8A (retrotransposon Gag like 8A)
- SSU72 (SSU72 homolog, RNA polymerase II CTD phosphatase)
- CHCHD6 (coiled-coil-helix-coiled-coil-helix domain containing 6)
- PLAUR (plasminogen activator, urokinase receptor)
- STRADA (STE20 related adaptor alpha)
- BUD23 (BUD23 rRNA methyltransferase and ribosome maturation factor)
- FAR1 (fatty acyl-CoA reductase 1)
- PTK7 (protein tyrosine kinase 7 (inactive))
- CHAF1A (chromatin assembly factor 1 subunit A)
- MTERF3 (mitochondrial transcription termination factor 3)
- GPAA1 (glycosylphosphatidylinositol anchor attachment 1)
- EDF1 (endothelial differentiation related factor 1)
- CSNK1D (casein kinase 1 delta)
- COL6A2 (collagen type VI alpha 2 chain)
- SKA1 (spindle and kinetochore associated complex subunit 1)
- NCOR2 (nuclear receptor corepressor 2)
- DNAJB6 (DnaJ heat shock protein family (Hsp40) member B6)
- OGT (O-linked N-acetylglucosamine (GlcNAc) transferase)
- SEMA7A (semaphorin 7A (JohnMiltonHagen blood group))

Gene list: PMC7945586-pr0c00758 Si 004.xlsx-Down-regulated proteins-Gene Name
Study: PMC7945586
